Organism: Sus scrofa
Source: Gene Ontology annotations
Aspect: molecular function
Evidence codes: IBA biological aspect of ancestor; IEA electronic annotation

Genes annotated directly (3):
- MAD1L1 (mitotic arrest deficient 1 like 1): enables, IBA
- NDC80: enables, IEA
- ZW10: enables, IBA

GO term: kinetochore adaptor activity
The binding activity of a protein that brings the kinetochore and another molecule into contact, permitting those molecules to function in a coordinated way.
Identifier: GO:0140483
Parent terms: is a protein-macromolecule adaptor activity
